Experiment (factor, PMID, method, cell type, species): KLF4 18264089 CHIPCHIP MESC MOUSE
Species: Mus musculus (genes given as human orthologs)
Database: ChEA3, literature ChIP-seq library
Content: genes bound by the factor in one published ChIP-seq study

Putative targets (94):
- AP1M1 (adaptor related protein complex 1 subunit mu 1)
- ARL8B (ARF like GTPase 8B)
- ASCL1 (achaete-scute family bHLH transcription factor 1)
- ATG4C (autophagy related 4C cysteine peptidase)
- ATG5 (autophagy related 5)
- ATOH1 (atonal bHLH transcription factor 1)
- BHLHE40 (basic helix-loop-helix family member e40)
- BMP4 (bone morphogenetic protein 4)
- BMP7 (bone morphogenetic protein 7)
- BNIP3 (BCL2 interacting protein 3)
- CD83 (CD83 molecule)
- CDKN1A (cyclin dependent kinase inhibitor 1A)
- CNIH1 (cornichon family member 1)
- CSNK2A1 (casein kinase 2 alpha 1)
- CYLD (CYLD lysine 63 deubiquitinase)
- DENND2A (DENN domain containing 2A)
- DLGAP1 (DLG associated protein 1)
- DMRT1 (doublesex and mab-3 related transcription factor 1)
- DNAJC19 (DnaJ heat shock protein family (Hsp40) member C19)
- DNMT3A (DNA methyltransferase 3 alpha)
- DPPA3 (developmental pluripotency associated 3)
- DPYSL4 (dihydropyrimidinase like 4)
- DTNB (dystrobrevin beta)
- FOS (Fos proto-oncogene, AP-1 transcription factor subunit)
- FOXD3 (forkhead box D3)
- FOXJ2 (forkhead box J2)
- GATA2 (GATA binding protein 2)
- GJB1 (gap junction protein beta 1)
- GPR101 (G protein-coupled receptor 101)
- GSC (goosecoid homeobox)
- HOOK2 (hook microtubule tethering protein 2)
- HOXB13 (homeobox B13)
- HOXB4 (homeobox B4)
- HOXB5 (homeobox B5)
- HOXB9 (homeobox B9)
- HOXC6 (homeobox C6)
- HOXC8 (homeobox C8)
- IL10 (interleukin 10)
- JARID2 (jumonji and AT-rich interaction domain containing 2)
- JUNB (JunB proto-oncogene, AP-1 transcription factor subunit)
- KANK1 (KN motif and ankyrin repeat domains 1)
- KDM5B (lysine demethylase 5B)
- KLF2 (KLF transcription factor 2)
- KLF4 (KLF transcription factor 4)
- KLF9 (KLF transcription factor 9)
- LEFTY1 (left-right determination factor 1)
- LEFTY2 (left-right determination factor 2)
- MFSD2A (MFSD2 lysolipid transporter A, lysophospholipid)
- MKRN1 (makorin ring finger protein 1)
- MSRA (methionine sulfoxide reductase A)
- MYCL (MYCL proto-oncogene, bHLH transcription factor)
- NANOG (Nanog homeobox)
- NOTCH3 (notch receptor 3)
- NRP2 (neuropilin 2)
- OTX2 (orthodenticle homeobox 2)
- PAWR (pro-apoptotic WT1 regulator)
- PDGFRA (platelet derived growth factor receptor alpha)
- PGS1 (phosphatidylglycerophosphate synthase 1)
- PHC1 (polyhomeotic homolog 1)
- PLA2G1B (phospholipase A2 group IB)
- PPP1R12A (protein phosphatase 1 regulatory subunit 12A)
- PRDM1 (PR/SET domain 1)
- PXN (paxillin)
- PYCR2 (pyrroline-5-carboxylate reductase 2)
- RABIF (RAB interacting factor)
- RAD23B (RAD23 nucleotide excision repair protein B)
- RAD51C (RAD51 paralog C)
- RPN1 (ribophorin I)
- RPS6KA1 (ribosomal protein S6 kinase A1)
- RYBP (RING1 and YY1 binding protein)
- S1PR3 (sphingosine-1-phosphate receptor 3)
- SALL1 (spalt like transcription factor 1)
- SIX1 (SIX homeobox 1)
- SIX4 (SIX homeobox 4)
- SLC2A3 (solute carrier family 2 member 3)
- SMARCAD1 (SNF2 related chromatin remodeling ATPase with DExD box 1)
- SNAI1 (snail family transcriptional repressor 1)
- SNCG (synuclein gamma)
- SOCS3 (suppressor of cytokine signaling 3)
- SOX18 (SRY-box transcription factor 18)
- SOX2 (SRY-box transcription factor 2)
- SP1 (Sp1 transcription factor)
- SP7 (Sp7 transcription factor)
- SRSF3 (serine and arginine rich splicing factor 3)
- STAB2 (stabilin 2)
- TCEA2 (transcription elongation factor A2)
- TCF15 (transcription factor 15)
- TEX14 (testis expressed 14, intercellular bridge forming factor)
- TMED10 (transmembrane p24 trafficking protein 10)
- TPT1 (tumor protein, translationally-controlled 1)
- TRPM3 (transient receptor potential cation channel subfamily M member 3)
- UBE2V1 (ubiquitin conjugating enzyme E2 V1)
- ZIC3 (Zic family zinc finger 3)
- ZMYM3 (zinc finger MYM-type containing 3)
